pcca
Homo sapiens, Harmonizome dataset GeneRIF Biological Term Annotations

propionyl CoA carboxylase, alpha polypeptide. The protein encoded by this gene is the alpha subunit of the heterodimeric mitochondrial enzyme Propionyl-CoA carboxylase. PCCA encodes the biotin-binding region of this enzyme. Mutations in either PCCA or PCCB (encoding the beta subunit) lead to an enzyme deficiency resulting in propionic acidemia. Multiple transcript variants encoding different isoforms have been found for this gene.[provided by RefSeq, May 2010] (NCBI Entrez Gene Database, 5095)

Set type: biological term
Association: gene-biological term associations from literature-supported statements describing functions of genes
Measurement: association by literature curation

Genes (2):
- PCCB (propionyl-CoA carboxylase subunit beta)
- PCCA (propionyl-CoA carboxylase subunit alpha)
